dTTP diphosphatase activity
Homo sapiens, Gene Ontology annotations

Catalysis of the reaction: dTTP + H2O = dTMP + H+ + diphosphate.

Identifier: GO:0036218
Synonyms: dTTP pyrophosphatase activity
Parent terms: is a nucleoside triphosphate diphosphatase activity
Aspect: molecular function
Evidence codes: EXP inferred from experiment; IEA electronic annotation

Genes annotated directly (1):
- ASMTL (acetylserotonin O-methyltransferase like): enables, EXP PMID:24210219; IEA
